Organism: Homo sapiens
Source: DISEASES (Jensen lab), knowledge channel; confidence from 1 to 5

Genes annotated directly (1):
- PABPN1 (poly(A) binding protein nuclear 1): confidence 5, MedlinePlus

Term: oculopharyngeal muscular dystrophy
An autosomal dominant hereditary disease that presents in late in life and is characterized by DYSPHAGIA and progressive ptosis of the eyelids. Mutations in the gene for POLY(A)-BINDING PROTEIN II have been associated with oculopharyngeal muscular dystrophy.
Identifier: DOID:11719
Synonyms: oculopharyngeal dystrophy; oculopharyngeal muscular dystrophies; OPMD; progressive muscular dystrophy, oculopharyngeal type
Parent terms: is a myopathy of extraocular muscle; is a muscular dystrophy
